Set: swsn-1
Organism: Caenorhabditis elegans
Source: WormEnrichr library PPI Hubs BioGRID 2018
Set type: interaction partners of the named gene

Genes (17):
abl-1, acd-4, arrd-24, ceh-40, daf-3, dnc-2, eya-1, F57B9.1, fubl-1, let-413, lys-8, metl-13, pha-4, prp-21, snfc-5, swsn-1, Y51H4A.8
